GEFITINIB
Homo sapiens, Probes & Drugs

Targets (105):
- ABCB1 (ATP binding cassette subfamily B member 1): cellular pActivity 4.7
- ABCB11 (ATP binding cassette subfamily B member 11): biochemical pActivity 4.96; cellular pActivity 4.96
- ABCC4 (ATP binding cassette subfamily C member 4 (PEL blood group)): cellular pActivity 5.34
- ABCG2 (ATP binding cassette subfamily G member 2 (JR blood group)): biochemical pActivity 6.52; cellular pActivity 5.96
- ABL1 (ABL proto-oncogene 1, non-receptor tyrosine kinase): biochemical pActivity 6.17
- ABL2 (ABL proto-oncogene 2, non-receptor tyrosine kinase): biochemical pActivity 5.8
- ACAD10 (acyl-CoA dehydrogenase family member 10): biochemical pActivity 4.47
- ADORA3 (adenosine A3 receptor): biochemical pActivity 4.6
- AXL (AXL receptor tyrosine kinase): biochemical pActivity 5.78
- BACE1 (beta-secretase 1): biochemical pActivity 4.7
- BLK (BLK proto-oncogene, Src family tyrosine kinase): biochemical pActivity 5.92
- BRAF (B-Raf proto-oncogene, serine/threonine kinase): biochemical pActivity 5.7; cellular pActivity 4.52
- BRSK1 (BR serine/threonine kinase 1): biochemical pActivity 5.5
- CAMK2D (calcium/calmodulin dependent protein kinase II delta): biochemical pActivity 5.6
- CAMK2G (calcium/calmodulin dependent protein kinase II gamma): biochemical pActivity 5.5
- CDK7 (cyclin dependent kinase 7): biochemical pActivity 6.21
- CHEK2 (checkpoint kinase 2): biochemical pActivity 6.15
- CIT (citron rho-interacting serine/threonine kinase): biochemical pActivity 5.89
- CSNK1D (casein kinase 1 delta): biochemical pActivity 5.3
- CSNK1E (casein kinase 1 epsilon): biochemical pActivity 6.37
- DAPK3 (death associated protein kinase 3): biochemical pActivity 5.24
- DCLK3 (doublecortin like kinase 3): biochemical pActivity 5.54
- DMPK (DM1 protein kinase): biochemical pActivity 5.16
- EGFR (epidermal growth factor receptor): inhibitor, antagonist; biochemical pActivity 8.3; cellular pActivity 7.47; drug target
- EPHA1 (EPH receptor A1): biochemical pActivity 5.4
- EPHA3 (EPH receptor A3): biochemical pActivity 5.26
- EPHA5 (EPH receptor A5): biochemical pActivity 5.82
- EPHA6 (EPH receptor A6): biochemical pActivity 6.23
- EPHA8 (EPH receptor A8): biochemical pActivity 5.75
- EPHB1 (EPH receptor B1): biochemical pActivity 5.52
- EPHB4 (EPH receptor B4): biochemical pActivity 5.8
- EPHB6 (EPH receptor B6): biochemical pActivity 5.5
- ERBB2 (erb-b2 receptor tyrosine kinase 2): biochemical pActivity 6.46; cellular pActivity 6.27
- ERBB3 (erb-b2 receptor tyrosine kinase 3): biochemical pActivity 6.1
- ERBB4 (erb-b2 receptor tyrosine kinase 4): biochemical pActivity 6.6; cellular pActivity 6.32
- FECH (ferrochelatase): biochemical pActivity 5.17
- FGR (FGR proto-oncogene, Src family tyrosine kinase): biochemical pActivity 5.58
- FLT3 (fms related receptor tyrosine kinase 3): biochemical pActivity 5.53
- FLT4 (fms related receptor tyrosine kinase 4): biochemical pActivity 5.2
- FRK (fyn related Src family tyrosine kinase): biochemical pActivity 5.7
- GAK (cyclin G associated kinase): biochemical pActivity 7.89; cellular pActivity 6.38
- HCK (HCK proto-oncogene, Src family tyrosine kinase): biochemical pActivity 5.48
- HIPK4 (homeodomain interacting protein kinase 4): biochemical pActivity 6.2
- HRH3 (histamine receptor H3): biochemical pActivity 5.0
- IRAK1 (interleukin 1 receptor associated kinase 1): biochemical pActivity 6.83
- IRAK3 (interleukin 1 receptor associated kinase 3): biochemical pActivity 5.82
- IRAK4 (interleukin 1 receptor associated kinase 4): biochemical pActivity 6.14
- KCNH2 (potassium voltage-gated channel subfamily H member 2): biochemical pActivity 5.8; cellular pActivity 5.68
- KDR (kinase insert domain receptor): biochemical pActivity 5.66; cellular pActivity 5.43
- KIT (KIT proto-oncogene, receptor tyrosine kinase): biochemical pActivity 5.37
- LCK (LCK proto-oncogene, Src family tyrosine kinase): biochemical pActivity 6.2
- LIMK1 (LIM domain kinase 1): biochemical pActivity 5.4
- LTK (leukocyte receptor tyrosine kinase): biochemical pActivity 5.26
- LYN (LYN proto-oncogene, Src family tyrosine kinase): biochemical pActivity 6.0
- MAP2K5 (mitogen-activated protein kinase kinase 5): biochemical pActivity 6.22
- MAP3K19 (mitogen-activated protein kinase kinase kinase 19): biochemical pActivity 6.62
- MAP3K2 (mitogen-activated protein kinase kinase kinase 2): biochemical pActivity 5.48
- MAP3K3 (mitogen-activated protein kinase kinase kinase 3): biochemical pActivity 5.68
- MAP4K4 (mitogen-activated protein kinase kinase kinase kinase 4): biochemical pActivity 6.0
- MAP4K5 (mitogen-activated protein kinase kinase kinase kinase 5): biochemical pActivity 5.8
- MAPK10 (mitogen-activated protein kinase 10): biochemical pActivity 5.57
- MAPK14 (mitogen-activated protein kinase 14): biochemical pActivity 6.3
- MAPK4 (mitogen-activated protein kinase 4): biochemical pActivity 5.51
- MAPK6 (mitogen-activated protein kinase 6): biochemical pActivity 5.8
- MAPK9 (mitogen-activated protein kinase 9): biochemical pActivity 5.77
- MAPT (microtubule associated protein tau): biochemical pActivity 4.45
- MC3R (melanocortin 3 receptor): biochemical pActivity 4.58
- MET (MET proto-oncogene, receptor tyrosine kinase): biochemical pActivity 5.41
- MINK1 (misshapen like kinase 1): biochemical pActivity 5.52; cellular pActivity 4.82
- MKNK1 (MAPK interacting serine/threonine kinase 1): biochemical pActivity 6.54
- MKNK2 (MAPK interacting serine/threonine kinase 2): biochemical pActivity 6.16
- MYLK2 (myosin light chain kinase 2): biochemical pActivity 5.72
- NLK (nemo like kinase): biochemical pActivity 5.38
- NOD1 (nucleotide binding oligomerization domain containing 1): cellular pActivity 6.22
- NOD2 (nucleotide binding oligomerization domain containing 2): cellular pActivity 5.97
- NORA: biochemical pActivity 5.01
- NR1I2 (nuclear receptor subfamily 1 group I member 2): biochemical pActivity 4.7
- NUAK2 (NUAK family kinase 2): biochemical pActivity 5.34
- PHKG1 (phosphorylase kinase catalytic subunit gamma 1): biochemical pActivity 5.43
- PHKG2 (phosphorylase kinase catalytic subunit gamma 2): biochemical pActivity 5.5
- PIM1 (Pim-1 proto-oncogene, serine/threonine kinase): biochemical pActivity 5.7
- PIM3 (Pim-3 proto-oncogene, serine/threonine kinase): biochemical pActivity 5.24
- PIP4K2C (phosphatidylinositol-5-phosphate 4-kinase type 2 gamma): biochemical pActivity 5.12
- PRKD1 (protein kinase D1): biochemical pActivity 5.46
- PRKD2 (protein kinase D2): biochemical pActivity 5.6
- PRKD3 (protein kinase D3): biochemical pActivity 5.9
- PTK6 (protein tyrosine kinase 6): biochemical pActivity 6.01; cellular pActivity 6.01
- RELA (RELA proto-oncogene, NF-kB subunit): cellular pActivity 7.26
- RET (ret proto-oncogene): biochemical pActivity 5.77
- RIPK2 (receptor interacting serine/threonine kinase 2): biochemical pActivity 6.28; cellular pActivity 8.34
- RIPK3 (receptor interacting serine/threonine kinase 3): biochemical pActivity 5.57
- RPS6KA4 (ribosomal protein S6 kinase A4): biochemical pActivity 5.92
- SBK1 (SH3 domain binding kinase 1): biochemical pActivity 6.25
- SIK2 (salt inducible kinase 2): biochemical pActivity 5.68
- SLC6A3 (solute carrier family 6 member 3): biochemical pActivity 4.92
- SLK (STE20 like kinase): biochemical pActivity 6.04
- SRC (SRC proto-oncogene, non-receptor tyrosine kinase): biochemical pActivity 5.42
- STK10 (serine/threonine kinase 10): biochemical pActivity 6.2
- STK17A (serine/threonine kinase 17a): biochemical pActivity 5.7
- STK17B (serine/threonine kinase 17b): biochemical pActivity 5.42
- STK36 (serine/threonine kinase 36): biochemical pActivity 5.24
- TNIK (TRAF2 and NCK interacting kinase): biochemical pActivity 5.16
- TNK2 (tyrosine kinase non receptor 2): biochemical pActivity 5.64; cellular pActivity 5.64
- TXK (TXK tyrosine kinase): biochemical pActivity 5.22
- ULK3 (unc-51 like kinase 3): biochemical pActivity 5.85
